Gene set: PMC2833108__F6
Species: Homo sapiens
Database: Harmonizome dataset PFOCR Pathway Figure Associations 2024
Description: Sonic Hedgehog, Wnt and TGFB signaling pathway gene expression in CpG late treated macrophages [; ; ; ], see discussion (Pathway Figure Optical Character Recognition, )
Study: PMC2833108
Link: https://pfocr.wikipathways.org/figures/PMC2833108__F6.html
Set type: pathway
Association: protein-pathway associations extracted from figures in published literature
Measurement: association by literature curation

Genes (9):
GSK3B, BMP7, SMAD2, SMAD3, SMO, NCAM2, APC, CTNNB1, SHH
